Organism: Mus musculus
Source: Enrichr library MGI Mammalian Phenotype 2017
Set type: genes associated with a phenotype

Genes (22):
Lipc, Arhgdia, Ncoa3, Agt, Ghr, Cebpb, Ptgs2, Esr1, Ptger2, Hr, Adamts1, Cftr, Nos3, Ptx3, Gja1, Tshr, Oas1b, Pabpc1l, Zp3, Bmp15, Csf1, Nhlh2

Set: MP:0003355 decreased ovulation rate
